neuromuscular junction development, skeletal muscle fiber
Mus musculus, Gene Ontology annotations

A process that is carried out at the cellular level which results in the assembly, arrangement of constituent parts, or disassembly of a neuromuscular junction that targets a skeletal muscle fiber.

Identifier: GO:0098529
Parent terms: is a neuromuscular junction development; part of skeletal muscle fiber development
Aspect: biological process
Evidence codes: IEA electronic annotation; IMP mutant phenotype

Genes annotated directly (3):
- Pmp22 (peripheral myelin protein 22): acts upstream of or within, IMP PMID:25014022
- Cntnap1 (contactin associated protein-like 1): involved in, IMP (part of neuromuscular process) PMID:28370195; IEA
- Cntnap2 (contactin associated protein-like 2): involved in, IMP (part of neuromuscular process) PMID:28370195; IEA
